Phenotype: increased histone H3-K9 acetylation at rDNA during vegetative growth
Species: Schizosaccharomyces pombe
Database: PomBase single-locus phenotype annotations
Description: A cellular process phenotype observed in the vegetative growth phase of the life cycle in which the acetylation of lysine at position 9 of histone H3 at ribosomal DNA occurs to a greater extent than normal.
Identifier: FYPO:0007630
Synonyms: increased histone H3K9 acetylation at rDNA during vegetative growth; increased histone H3K9 acetylation at ribosomal DNA during vegetative growth
Parent terms: is a increased histone H3-K9 acetylation during vegetative growth

Genes whose perturbation gives this phenotype (1):
- clr3 (class 2 histone deacetylase Clr3): clr3delta (deletion, Chromatin immunoprecipitation experiment) PMID:11884604
